Gene list: Kit Receptor Signaling Pathway(Mus musculus)
Species: Mus musculus (genes given as human orthologs)
Database: Harmonizome dataset WikiPathways Pathways 2014
Link: http://www.wikipathways.org/instance/WP407_r69079
Set type: pathway

Genes (67):
- RASA1 (RAS p21 protein activator 1)
- STAT3 (signal transducer and activator of transcription 3)
- GRAP (GRB2 related adaptor protein)
- CBL (Cbl proto-oncogene)
- MAP2K1 (mitogen-activated protein kinase kinase 1)
- GRB10 (growth factor receptor bound protein 10)
- JAK2 (Janus kinase 2)
- TEC (tec protein tyrosine kinase)
- SHC1 (SHC adaptor protein 1)
- STAT1 (signal transducer and activator of transcription 1)
- PIK3CG (phosphatidylinositol-4,5-bisphosphate 3-kinase catalytic subunit gamma)
- SPRED1 (sprouty related EVH1 domain containing 1)
- STAT5B (signal transducer and activator of transcription 5B)
- HRAS (HRas proto-oncogene, GTPase)
- SPRED2 (sprouty related EVH1 domain containing 2)
- GRB2 (growth factor receptor bound protein 2)
- GRB7 (growth factor receptor bound protein 7)
- PIK3R1 (phosphoinositide-3-kinase regulatory subunit 1)
- RAF1 (Raf-1 proto-oncogene, serine/threonine kinase)
- VAV2 (vav guanine nucleotide exchange factor 2)
- SH3KBP1 (SH3 domain containing kinase binding protein 1)
- MPDZ (multiple PDZ domain crumbs cell polarity complex component)
- STAT5A (signal transducer and activator of transcription 5A)
- KIT (KIT proto-oncogene, receptor tyrosine kinase)
- MAPK1 (mitogen-activated protein kinase 1)
- VAV1 (vav guanine nucleotide exchange factor 1)
- CISH (cytokine inducible SH2 containing protein)
- STAP1 (signal transducing adaptor family member 1)
- PRKCB (protein kinase C beta)
- PRKCA (protein kinase C alpha)
- RPS6KA1 (ribosomal protein S6 kinase A1)
- PLCE1 (phospholipase C epsilon 1)
- FGR (FGR proto-oncogene, Src family tyrosine kinase)
- DOK1 (docking protein 1)
- SOCS5 (suppressor of cytokine signaling 5)
- MATK (megakaryocyte-associated tyrosine kinase)
- PIK3R2 (phosphoinositide-3-kinase regulatory subunit 2)
- CLTC (clathrin heavy chain)
- SH2B2 (SH2B adaptor protein 2)
- PTPRU (protein tyrosine phosphatase receptor type U)
- FES (FES proto-oncogene, tyrosine kinase)
- HCK (HCK proto-oncogene, Src family tyrosine kinase)
- CRKL (CRK like proto-oncogene, adaptor protein)
- SOCS4 (suppressor of cytokine signaling 4)
- AKT1 (AKT serine/threonine kinase 1)
- ABL1 (ABL proto-oncogene 1, non-receptor tyrosine kinase)
- BTK (Bruton tyrosine kinase)
- SOS1 (SOS Ras/Rac guanine nucleotide exchange factor 1)
- INPP5D (inositol polyphosphate-5-phosphatase D)
- FYN (FYN proto-oncogene, Src family tyrosine kinase)
- CRK (CRK proto-oncogene, adaptor protein)
- TNFRSF10A (TNF receptor superfamily member 10a)
- YES1 (YES proto-oncogene 1, Src family tyrosine kinase)
- PLCG1 (phospholipase C gamma 1)
- SOCS1 (suppressor of cytokine signaling 1)
- EP300 (EP300 lysine acetyltransferase)
- SOCS6 (suppressor of cytokine signaling 6)
- MITF (melanocyte inducing transcription factor)
- EPOR (erythropoietin receptor)
- KITLG (KIT ligand)
- LYN (LYN proto-oncogene, Src family tyrosine kinase)
- CBLB (Cbl proto-oncogene B)
- SRC (SRC proto-oncogene, non-receptor tyrosine kinase)
- CSF2RB (colony stimulating factor 2 receptor subunit beta)
- BAD (BCL2 associated agonist of cell death)
- PTPN6 (protein tyrosine phosphatase non-receptor type 6)
- PTPN11 (protein tyrosine phosphatase non-receptor type 11)
